Gene list: pattern binding
Species: Homo sapiens
Database: Harmonizome dataset GO Molecular Function Annotations 2015
Description: Interacting selectively and non-covalently with a repeating or polymeric structure, such as a polysaccharide or peptidoglycan. (Gene Ontology, GO_0001871)
Link: http://amigo.geneontology.org/amigo/term/GO:0001871
Set type: molecular function

Genes (18):
- REG4 (regenerating family member 4)
- TINAGL1 (tubulointerstitial nephritis antigen like 1)
- ENPP1 (ectonucleotide pyrophosphatase/phosphodiesterase 1)
- PTX3 (pentraxin 3)
- GPCPD1 (glycerophosphocholine phosphodiesterase 1)
- AGL (amylo-alpha-1,6-glucosidase and 4-alpha-glucanotransferase)
- ENPP2 (ectonucleotide pyrophosphatase/phosphodiesterase 2)
- PPP1R3F (protein phosphatase 1 regulatory subunit 3F)
- SBSPON (somatomedin B and thrombospondin type 1 domain containing)
- PRG4 (proteoglycan 4)
- FCN2 (ficolin 2)
- ENDOU (endonuclease, poly(U) specific)
- STBD1 (starch binding domain 1)
- SUSD2 (sushi domain containing 2)
- VTN (vitronectin)
- PPP1R3G (protein phosphatase 1 regulatory subunit 3G)
- TINAG (tubulointerstitial nephritis antigen)
- ENPP3 (ectonucleotide pyrophosphatase/phosphodiesterase 3)
